Organism: Homo sapiens
Source: Harmonizome dataset ESCAPE Omics Signatures of Genes and Proteins for Stem Cells
Set type: PubMedID
Association: gene-PubMedID associations by PubMedID of publication reporting gene signature
Measurement: association by data aggregation

Genes (2169):
AARD ABCA1 ABCA3 ABCB4 ABCB9 ABCC3 ABCC8 ABCG4 ABHD14B ABHD15 ABHD3 ABHD6 ABTB2 ABTB3 ACAN ACER2 ACHE ACOT1 ACOT12 ACP7 ACSS1 ACTRT3 ACVRL1 ADAD1 ADAM12
ADAM33 ADAMTS1 ADAMTS15 ADAMTS16 ADAMTS17 ADAMTS18 ADAMTS19 ADAMTS2 ADAMTS20 ADAMTS3 ADAMTS5 ADAMTS7 ADAMTS8 ADARB1 ADARB2 ADCY1 ADCY2 ADCY3 ADCY5 ADCY7 ADCY8 ADCY9 ADCYAP1 ADCYAP1R1 ADGRA2
ADGRB1 ADGRB2 ADGRG2 ADGRG6 ADGRL3 ADGRL4 ADM ADORA1 ADORA2A ADORA2B ADRA1A ADRA1B ADRA1D ADRA2A ADRA2B ADRA2C ADRB1 ADRB2 ADRB3 AEBP1 AFAP1 AFAP1L1 AFF2 AFF3 AGAP2
AGO4 AGTPBP1 AGTR1 AIF1L AJM1 AK5 ALCAM ALDH1A2 ALDH1A3 ALDH1L2 ALDH5A1 ALK ALOX12 ALOX15 ALOX5 ALS2CL ALX3 ALX4 AMER2 AMIGO1 AMIGO2 AMN AMPH ANK1 ANKH
ANKRD33B ANKRD34B ANKRD44 ANKRD63 ANKRD9 ANKS6 ANO10 ANO5 ANTXR1 ANTXR2 APBA1 APBA2 APBB1IP APCDD1 APLN APOA5 APOO APP AQP3 AQP5 AR AREG ARG2 ARHGAP20 ARHGAP26
ARHGAP31 ARHGAP33 ARHGAP6 ARHGEF17 ARHGEF26 ARHGEF28 ARHGEF40 ARID3C ARL4C ARL6 ARMCX3 ARSB ARSI ARX ASCL1 ASCL2 ASIC1 ASIC2 ASIC4 ASPNAT ASTN2 ATF3 ATOH1 ATOH7 ATOH8
ATP10A ATP11A ATP12A ATP1B2 ATP2A3 ATP2B2 ATP2B3 ATP6V1C2 ATP8B1 ATXN1 AUTS2 AVP AVPR1A B2M B3GALNT1 B3GALT5 B3GAT2 B4GALNT1 B4GALNT2 BACE2 BACH2 BAHD1 BARHL1 BARHL2 BARX1
BARX2 BCAN BCAT1 BCL11A BCL11B BCL2 BCL2L11 BCOR BCORL1 BCR BDNF BHLHA9 BHLHE22 BHLHE23 BHLHE41 BHMT2 BICC1 BIK BIN1 BMAL1 BMI1 BMP1 BMP2 BMP2K BMP3
BMP4 BMP6 BMP7 BMP8A BMP8B BMPER BNC1 BOC BOK BOLL BRINP1 BRINP2 BRSK2 BSX BTN1A1 C11orf87 C12orf56 C1orf115 C1orf21 C1QL1 C1QL2 C1QL3 C1QL4 C1QTNF4 C3orf70
C6orf141 C9orf50 CA11 CA12 CA2 CA4 CA7 CABLES1 CABP7 CACHD1 CACNA1B CACNA1D CACNA1E CACNA1G CACNA1H CACNA1I CACNA2D1 CACNA2D2 CACNA2D3 CACNB2 CACNB3 CACNB4 CACNG4 CADM1 CADM2
CADM3 CADPS CADPS2 CALB1 CALCA CALCR CALHM6 CALN1 CAMK1D CAMK2B CAMK2D CAMK2N1 CAMK4 CAMKK1 CAP2 CAPN2 CARD10 CARTPT CASP7 CASP8 CASR CASZ1 CATSPERZ CAV1 CAVIN1
CAVIN3 CBLN1 CBLN2 CBLN4 CBR3 CBS CBX1 CBX2 CBX4 CBX8 CCBE1 CCDC177 CCDC184 CCDC185 CCDC3 CCDC85A CCER1 CCK CCKBR CCN1 CCN3 CCNA1 CCND1 CCND2 CCNO
CCR10 CCR9 CD14 CD200 CD24 CD248 CD302 CD34 CD44 CD70 CD83 CDC14A CDC14B CDC42EP1 CDC42EP3 CDH11 CDH13 CDH2 CDH20 CDH22 CDH4 CDH6 CDH7 CDH8 CDK14
CDK5R2 CDKL1 CDKN1C CDKN2B CDKN2C CDS1 CDX1 CDX2 CDX4 CEBPA CEBPD CELF4 CELSR2 CELSR3 CEMIP CERS6 CFAP184 CFAP206 CFAP57 CFTR CGAS CH25H CHD3 CHGA CHL1
CHPT1 CHRD CHRDL2 CHRM3 CHRNA3 CHRNA4 CHRNA5 CHST11 CHST14 CHST15 CHST2 CHST3 CHST7 CHST8 CHSY1 CHSY3 CIDEA CILP2 CIMAP1B CITED1 CITED4 CLCF1 CLDN23 CLDN3 CLDN5
CLEC14A CLIC6 CLIP4 CLMP CLSTN1 CLSTN2 CLVS2 CMTM8 CNFN CNIH3 CNKSR2 CNNM1 CNNM4 CNOT6L CNPPD1 CNR1 CNTLN CNTN4 CNTNAP1 COBLL1 COCH COL12A1 COL13A1 COL14A1 COL15A1
COL19A1 COL23A1 COL24A1 COL25A1 COL26A1 COL27A1 COL2A1 COL4A1 COL4A2 COL4A3 COL4A4 COL5A1 COL8A2 COL9A2 COL9A3 COLEC12 COLGALT2 COMMD3 COMP CORIN CORO2B CPD CPE CPEB1 CPEB2
CPED1 CPN1 CPNE2 CPNE5 CPNE7 CPNE8 CPZ CRABP1 CREB3L1 CREG1 CREG2 CRHBP CRHR1 CRIM1 CRISPLD2 CRLF1 CRTAC1 CRTC3 CRY1 CRYAA CRYBA2 CRYGN CRYM CSF1 CSGALNACT1
CSMD1 CSPG4 CTDSPL CTHRC1 CTIF CTNND2 CTSH CTTNBP2 CUEDC1 CWH43 CX3CL1 CXCL12 CXCL14 CXCL16 CXCL5 CXCR4 CXXC4 CYGB CYP1B1 CYP24A1 CYP26A1 CYP27A1 CYP27B1 CYP46A1 CYP4V2
CYP7B1 CYS1 CYYR1 DAAM2 DAB1 DACH1 DACH2 DACT1 DAPK2 DBNDD2 DBX1 DBX2 DCAF12L1 DCAF12L2 DCDC2 DCLK1 DCLK3 DDAH1 DDX4 DEGS2 DENND5B DES DGAT2 DGKI DHH
DHRS3 DIO3 DIPK1C DIS3L DISC1 DISP3 DKK1 DKK2 DLGAP2 DLGAP4 DLK1 DLK2 DLL1 DLL3 DLL4 DLX1 DLX2 DLX3 DLX4 DLX5 DMBX1 DMRT1 DMRT2 DMRT3 DMRTA1
DMRTA2 DNAH11 DNAJA4 DNAJB3P DNM3 DNMT3B DOC2A DOC2B DOCK1 DOCK3 DOCK4 DOCK8 DOK1 DOK5 DOK6 DPF3 DPP10 DPP4 DPP6 DPYS DPYSL4 DPYSL5 DRAM1 DRAXIN DRD1
DRD4 DRD5 DRGX DSCAM DSCAML1 DTX1 DTX3L DUOX2 DUOXA1 DUOXA2 DUSP14 DUSP15 DUSP2 DUSP26 DUSP4 DUSP9 DYSF DZIP1L EBF1 EBF2 EBF3 EBF4 ECE2 ECEL1 ECPAS
EDARADD EDIL3 EDN3 EDNRA EDNRB EEF1A2 EEF2K EEPD1 EFHD1 EFNA3 EFNA5 EFNB1 EFNB2 EFR3B EGFL6 EGFLAM EGFR EGLN3 EGR2 EGR3 EGR4 EID1 EIF4E3 EIF4G3 ELFN1
ELFN2 ELMOD1 ELOVL4 ELOVL7 EMID1 EMILIN2 EMILIN3 EML6 EMP2 EMX1 EMX2 EN1 EN2 ENDOD1 ENO2 ENOX1 ENPP1 ENTPD2 EOMES EPAS1 EPHA10 EPHA3 EPHA4 EPHA5 EPHA6
EPHA7 EPHA8 EPHB1 EPHB2 EPHX3 EPHX4 EPOR ERICH2 ERO1B ESAM ESR2 ESRP1 ESRRB ESRRG ESX1 ESYT3 ETNK2 ETS1 EVA1A EVA1C EVL EVX1 EVX2 EXOC3L2 EXTL1
EYA4 F3 FAAH FABP5 FADS6 FAM110C FAM131B FAM163A FAM171B FAM181B FAM184A FAM217B FAM53B FAM78A FAM78B FARP1 FAT4 FAXC FBLN2 FBLN7 FBN1 FBN2 FBP1 FBXL7 FBXO32
FERMT1 FEV FEZ1 FEZF2 FFAR3 FFAR4 FGF10 FGF12 FGF13 FGF14 FGF16 FGF19 FGF2 FGF20 FGF3 FGF5 FGF8 FGF9 FGFR1 FGFR2 FGFR3 FGFRL1 FGL2 FHDC1 FHL2
FHOD3 FIBCD1 FIBIN FJX1 FLI1 FLNC FLRT2 FLT1 FLT3 FMN2 FMNL1 FNDC5 FOSL1 FOSL2 FOXA1 FOXA2 FOXB1 FOXB2 FOXC1 FOXC2 FOXD1 FOXD2 FOXD3 FOXD4 FOXE1
FOXE3 FOXF1 FOXF2 FOXG1 FOXI2 FOXL1 FOXL2 FOXO6 FOXP2 FOXQ1 FOXRED2 FRAS1 FREM2 FRMD3 FRMD4B FRMPD1 FRZB FST FSTL1 FSTL4 FUT4 FUT7 FXYD5 FXYD7 FZD1
FZD10 FZD2 FZD4 FZD6 FZD8 GAB1 GAB2 GABBR2 GABRA1 GABRA2 GABRA4 GABRA5 GABRB1 GABRD GABRG3 GABRQ GAD1 GAD2 GADD45G GAL GALNT12 GALNT13 GALNT14 GALNT16 GALNT18
GALNT3 GALNT6 GALNT7 GALR1 GALR2 GALR3 GAS1 GAS6 GATA2 GATA3 GATA4 GATA5 GATA6 GATM GBX1 GBX2 GCH1 GCHFR GDA GDF10 GDF6 GDF7 GDNF GDPD5 GEM
GFI1 GFOD1 GFRA1 GFRA2 GFRA3 GFRA4 GHR GHSR GIPC3 GJA3 GJB2 GJB6 GJC1 GLDN GLI2 GLI3 GLIS1 GLIS3 GLP1R GLRB GNA14 GNAI1 GNAL GNAS GNG12
GNG4 GOLIM4 GP1BB GP5 GPAT3 GPC1 GPC3 GPC5 GPC6 GPM6B GPR101 GPR12 GPR135 GPR139 GPR149 GPR150 GPR156 GPR158 GPR176 GPR26 GPR27 GPR37 GPR45 GPR50 GPR6
GPR83 GPR84 GPR88 GPRC5B GPRC5C GPRIN1 GRAMD1B GRB10 GRB14 GREM1 GRHL2 GRIA2 GRIA3 GRID1 GRID2 GRID2IP GRIK1 GRIK2 GRIK3 GRIK4 GRIN2A GRIN2B GRIN2C GRIP1 GRM1
GRM3 GRM4 GRM7 GRM8 GRP GSAP GSC GSDME GSX1 GSX2 GTF2A1L GUCY1A1 GUCY1B1 GUCY2EP GULP1 GYPC HABP4 HAND1 HAND2 HAPLN4 HAS2 HAS3 HBZ HCN4 HCRTR1
HCRTR2 HDGFL3 HECW1 HECW2 HEG1 HELT HENMT1 HES2 HES5 HES7 HEY1 HEY2 HEYL HHIP HIC1 HIVEP2 HLA-DQB1 HLF HLX HMGA2 HMGN3 HMX1 HMX2 HMX3 HNF1B
HOMER2 HORMAD1 HOXA1 HOXA10 HOXA11 HOXA13 HOXA2 HOXA3 HOXA4 HOXA5 HOXA6 HOXA7 HOXA9 HOXB1 HOXB13 HOXB2 HOXB3 HOXB4 HOXB5 HOXB6 HOXB7 HOXB8 HOXB9 HOXC10 HOXC11
HOXC12 HOXC13 HOXC4 HOXC5 HOXC6 HOXC8 HOXC9 HOXD1 HOXD10 HOXD11 HOXD12 HOXD13 HOXD3 HOXD4 HOXD8 HOXD9 HPCAL1 HPCAL4 HPGD HPSE HR HRH1 HRH2 HRH3 HRK
HS3ST2 HS3ST3A1 HS3ST3B1 HS3ST5 HS3ST6 HS6ST2 HS6ST3 HSD17B1 HSF4 HSF5 HSPA2 HSPA4L HSPB2 HTR1A HTR1B HTR1F HTR2C HTR4 HTR5A HTR5BP HTR6 HTR7 HTRA1 HTRA4 HUNK
ICA1L ID1 ID2 ID3 ID4 IER5 IFNLR1 IGDCC3 IGDCC4 IGF1R IGF2 IGF2BP3 IGFBP3 IGFBP4 IGFBP5 IGFBP6 IGFBPL1 IGSF21 IHH IKZF1 IKZF3 IKZF4 IL10RA IL11 IL12RB2
IL15RA IL1RAPL2 IL20RA IL36R IL6R IL7 INA INF2 INHBB INKA2 INPP4A INSL3 INSM1 INSM2 INSRR INSYN1 IQSEC3 IRAK3 IRF2 IRF4 IRF5 IRF8 IRS1 IRS4 IRX1
IRX2 IRX3 IRX4 IRX5 IRX6 ISL1 ISL2 ISLR ISLR2 ITGA1 ITGA11 ITGA2 ITGA7 ITGA8 ITGB3 ITGB8 ITPKA ITPKB ITPR2 ITPRIPL2 JAG1 JAM3 JAZF1 JDP2 JHY
JPH1 JPH3 JPH4 JUN KANK4 KAZALD1 KBTBD12 KCNA1 KCNA2 KCNA3 KCNA5 KCNA6 KCNAB1 KCNAB2 KCNB1 KCNC1 KCNC2 KCNC4 KCND2 KCND3 KCNE3 KCNE5 KCNF1 KCNG1 KCNG3
KCNH1 KCNH3 KCNH5 KCNJ11 KCNJ2 KCNJ3 KCNJ4 KCNJ5 KCNJ6 KCNJ8 KCNK1 KCNK10 KCNK12 KCNK13 KCNK15 KCNK2 KCNK3 KCNK4 KCNK6 KCNK9 KCNMA1 KCNMB4 KCNQ1 KCNQ2 KCNQ3
KCNQ4 KCNQ5 KCNS1 KCNS2 KCNS3 KCNT1 KCNV1 KCP KCTD1 KCTD12 KCTD8 KDM2B KDR KHDC3L KHDRBS2 KIAA1549L KIF12 KIF1A KIF21A KIF26B KIRREL3 KIT KITLG KL KLHDC1
KLHDC8A KLHL1 KLHL14 KLHL22 KLHL23 KLHL32 KLHL34 KLHL40 KLRG2 KNDC1 KRABD3 KREMEN2 KRT18 KRT4 KRT7 KY L3MBTL3 L3MBTL4 LAD1 LAMB1 LAMC3 LAMP5 LANCL3 LARP1B LATS2
LBH LBX1 LBX2 LCLAT1 LEF1 LEMD1 LEPR LFNG LGI2 LGI3 LGR5 LGR6 LHFPL2 LHFPL3 LHFPL6 LHX1 LHX2 LHX3 LHX5 LHX6 LHX8 LHX9 LIMCH1 LIMS2 LIN7A
LIPG LMO1 LMO2 LMTK1 LMX1A LMX1B LOC646862 LONRF3 LORICRIN LOX LOXL1 LOXL2 LPAR3 LPCAT2 LPGAT1 LPL LRAT LRATD1 LRFN2 LRFN5 LRIG1 LRIG3 LRP1B LRP2 LRP4
LRP8 LRRC3B LRRC4B LRRC7 LRRC75B LRRK1 LRRN1 LRRN2 LRRN4 LRRTM1 LRTM2 LSAMP LTA LTB LTB4R LTB4R2 LTBP2 LTBP3 LTBR LTK LUZP2 LY6H LYN LYPD1 LYPD6B
LYSMD2 LYZL4 MAB21L1 MAB21L2 MACIR MACROD2 MACROH2A2 MAF MAFA MAFB MAGEE1 MAL MALL MAN1A1 MAN1C1 MAN2A1 MANSC1 MAP3K21 MAP3K5 MAP6 MAP7D2 MAPK11 MAPK12 MAPK8IP2 MAPT
MAST1 MATK MATN4 MBOAT1 MBP MC4R MCAM MCIDAS MCTP1 MCUB MDFI MDGA1 MDGA2 MECOM MEDAG MEGF11 MEGF9 MEIS1 MEOX2 MESP1 METRNL METTL24 MFAP3L MFHAS1 MFSD2A
MFSD6 MGLL MIB1 MICAL2 MID1 MINAR1 MIXL1 MKX MLF1 MLLT3 MLPH MLXIPL MMD2 MMP15 MMP16 MMP17 MMP25 MMP28 MMP9 MN1 MNX1 MOCOS MOGAT1 MOS MOXD1
MPPED1 MRAS MRC2 MSC MSI1 MSX1 MSX2 MTNR1B MTUS2 MVB12B MYB MYC MYCL MYLIP MYO16 MYO5A MYO5B MYOCD MYOD1 MYPOP MYRIP MYZAP N4BP2L1 NAAA NAB1
NAB2 NACC2 NAGS NALF2 NAV1 NBL1 NCALD NCAM1 NCS1 NDN NDNF NDRG1 NEBL NECAB1 NECAB2 NECTIN1 NEFH NEFL NEFM NEGR1 NELFA NELL1 NELL2 NES NETO1
NEURL1B NEUROD1 NEUROD2 NEUROG1 NEUROG2 NEUROG3 NEXMIF NEXN NFASC NFATC1 NFATC2 NFE2L3 NFIA NFIB NFIL3 NFIX NGB NGEF NGF NHLH2 NHS NIN NIPAL2 NIPAL4 NKAIN3
NKAPL NKD1 NKD2 NKX1-2 NKX2-1 NKX2-2 NKX2-3 NKX2-4 NKX2-5 NKX2-8 NKX3-2 NKX6-1 NKX6-2 NLGN1 NLRP6 NMBR NMNAT2 NMU NOG NOL4 NOTUM NPAS1 NPAS2 NPAS3 NPHS2
NPNT NPPC NPR1 NPR2 NPR3 NPTX1 NPTX2 NPTXR NPY NPY2R NPY5R NR2E1 NR2F1 NR2F2 NR4A2 NR4A3 NR5A1 NRARP NRCAM NRG3 NRGN NRIP3 NRK NRN1 NRP1
NRP2 NRROS NRXN1 NSG1 NT5E NTF3 NTM NTN1 NTN3 NTN4 NTNG1 NTRK2 NTRK3 NTSR1 NTSR2 NUAK2 NXF2 NXPH1 NXPH2 NXPH4 OAF OBI1 OCLN OLFM2 OLFML2B
OLIG1 OLIG2 OLIG3 ONECUT1 ONECUT2 ONECUT3 OPCML OPRD1 OR10C1 OSBP2 OSBPL5 OSBPL6 OSMR OSR1 OSR2 OTOP1 OTP OTX1 OTX2 OVOL1 OVOL2 OXT OXTR P2RY1 P2RY2
P3H2 P4HA2 PACSIN1 PAG1 PAK6 PALM2AKAP2 PANX2 PAPOLB PAPPA PAQR4 PAQR8 PAQR9 PARD3B PARM1 PARP12 PARP8 PARP9 PARVA PAX1 PAX2 PAX3 PAX5 PAX6 PAX7 PAX8
PAX9 PBX3 PCDH1 PCDH10 PCDH11X PCDH17 PCDH18 PCDH7 PCDH8 PCDHA1 PCDHA10 PCDHA11 PCDHA12 PCDHA3 PCDHA4 PCDHA5 PCDHA9 PCDHAC1 PCDHAC2 PCDHB15 PCDHGA10 PCDHGA11 PCDHGA12 PCDHGA4 PCDHGA7
PCDHGA8 PCDHGA9 PCDHGB1 PCDHGB2 PCDHGB4 PCDHGB5 PCDHGB6 PCDHGB7 PCDHGC3 PCDHGC4 PCOLCE2 PCSK9 PDE10A PDE11A PDE1B PDE3A PDE3B PDE4A PDE4DIP PDE5A PDE8A PDE8B PDGFB PDGFRA PDIA5
PDLIM2 PDX1 PDZRN3 PEAR1 PEG10 PELI2 PENK PER2 PERP PFDN4 PFKFB3 PFN3 PGCKA1 PGF PGM5 PGR PHACTR1 PHF19 PHF24 PHLDA2 PHLDB1 PHLDB2 PHOX2A PHOX2B PHYHIP
PIANP PIGZ PIK3AP1 PIK3CD PIP4K2A PITPNM3 PITX1 PITX2 PITX3 PKDCC PKDREJ PKIA PKIB PKNOX2 PKP1 PLAAT1 PLAAT5 PLAGL1 PLAU PLBD1 PLCL2 PLCXD3 PLD5 PLEC PLEKHG3
PLEKHG6 PLEKHH2 PLEKHH3 PLEKHO1 PLK5 PLLP PLPP4 PLPPR1 PLPPR4 PLPPR5 PLS1 PLSCR4 PLXNA1 PLXNA2 PLXNA4 PLXNC1 PLXND1 PMP22 PNCK PNMT PNPLA3 PODN PODXL PODXL2 POGK
POPDC1 POPDC3 POU3F1 POU3F2 POU3F3 POU3F4 POU4F1 POU4F2 POU4F3 PPARA PPARGC1B PPL PPM1H PPM1L PPP1R14C PPP1R1B PPP1R3B PPP2R2B PPP2R2C PRDM13 PRDM14 PRDM16 PRDM6 PRDM8 PRELID3A
PRICKLE1 PRIMA1 PRKAG2 PRKAG3 PRKAR2A PRKAR2B PRKCB PRKCE PRKCH PRKD1 PRKG1 PRKG2 PRLHR PRLR PRMT8 PROK2 PROKR2 PROM1 PROSER2 PROX1 PRPH PRR15 PRR16 PRR18 PRR5L
PRRT1 PRRX1 PRRX2 PRSS12 PRSS23 PRXL2A PSMB8 PSTPIP2 PTF1A PTGDR PTGER2 PTGER3 PTGER4 PTGFR PTGIR PTGIS PTGS1 PTGS2 PTH1R PTH2R PTHLH PTPN14 PTPN18 PTPN5 PTPRB
PTPRE PTPRJ PTPRM PTPRO PTPRR PTPRS PTPRT PTPRU PTPRZ1 PTX3 PVALB PWWP2B PXDC1 PYGO1 QPCT QSOX1 RAB11FIP4 RAB15 RAB20 RAB27B RAB31 RAB32 RAB36 RAB38 RAB6B
RAB8B RAC3 RADX RAI2 RALYL RAP1GAP RAP1GAP2 RAPGEF3 RAPGEF4 RARB RASD1 RASEF RASGEF1C RASGRF1 RASGRF2 RASGRP1 RASL10A RASL11A RASL12 RASSF10 RASSF2 RASSF5 RAX RBFOX1 RBM24
RBM43 RBP4 RBPJL RCSD1 REEP1 RELN REM1 RERG RET RFTN1 RFX4 RFXAP RGCC RGL1 RGL3 RGMA RGMB RGS10 RGS11 RGS17 RGS2 RGS20 RGS6 RGS7 RGS7BP
RGS8 RGS9BP RHBDL3 RHBG RHCG RHOBTB1 RHOBTB3 RHOJ RIMS1 RIN3 RIOX1 RIPK3 RIPK4 RIPPLY3 RND1 RNF128 RNF144A RNF144B RNF150 RNF152 RNF220 ROBO1 ROR1 ROR2 RORB
RPRM RPRML RRAD RREB1 RSPO1 RSPO2 RSPO3 RSPO4 RTL5 RTN1 RTN4R RTN4RL1 RTN4RL2 RUBCNL RUFY4 RUNX1 RUSC1 RXFP3 RXRG RYR2 S1PR3 S1PR5 SACK1F SALL3 SAMD14
SAMD4A SAMD5 SATB1 SATB2 SCARA3 SCARF2 SCIN SCN1B SCN4B SCN5A SCN8A SCNN1B SCNN1G SCRT1 SCT SCUBE1 SCUBE3 SDC1 SDC3 SDK2 SEL1L3 SELENOI SELENOV SEMA3C SEMA3D
SEMA3F SEMA5A SEMA5B SEMA6A SEMA6D SEMA7A SERF1A SERINC2 SERPINE2 SERTAD4 SERTM1 SEZ6 SEZ6L SFMBT2 SFRP1 SFRP2 SFRP4 SFRP5 SGCB SGIP1 SGK3 SGPP1 SGPP2 SH2B2 SH3BP5
SH3GL2 SH3RF3 SHANK3 SHC3 SHC4 SHE SHH SHISA2 SHISA3 SHISA6 SHISAL2B SHOX2 SHROOM1 SHTN1 SIAH2 SIDT1 SIM1 SIM2 SIRPA SIX1 SIX2 SIX3 SIX6 SKIDA1 SKOR1
SLC12A5 SLC13A5 SLC16A11 SLC16A12 SLC16A14 SLC16A2 SLC16A9 SLC17A6 SLC18A2 SLC1A2 SLC1A6 SLC22A17 SLC22A23 SLC22A3 SLC22A4 SLC24A2 SLC24A4 SLC25A21 SLC25A31 SLC26A4 SLC27A2 SLC2A13 SLC30A10 SLC30A2 SLC30A3
SLC30A4 SLC32A1 SLC34A2 SLC35D3 SLC35E4 SLC35F1 SLC36A4 SLC38A3 SLC39A8 SLC40A1 SLC41A2 SLC43A1 SLC44A5 SLC4A4 SLC5A1 SLC5A8 SLC60A1 SLC66A2 SLC6A11 SLC6A17 SLC6A2 SLC6A20 SLC6A3 SLC6A4 SLC6A5
SLC7A10 SLC7A14 SLC7A2 SLC7A4 SLC7A8 SLC8A3 SLC9A2 SLC9A3 SLCO2A1 SLCO3A1 SLIT1 SLIT2 SLIT3 SLITRK2 SLITRK3 SLITRK4 SLITRK5 SMAD6 SMAD9 SMARCA2 SMARCD3 SMIM3 SMO SMOC2 SMPD3
SNAP91 SNCA SNCAIP SNCB SNPH SNTB1 SNTG1 SNX22 SNX33 SOBP SORBS3 SORCS1 SORCS2 SORCS3 SOWAHA SOWAHB SOWAHD SOX1 SOX11 SOX13 SOX17 SOX18 SOX21 SOX3 SOX30
SOX4 SOX6 SOX7 SOX8 SOX9 SP5 SP8 SP9 SPATS2L SPEG SPHK1 SPINK2 SPMIP4 SPMIP6 SPOCK1 SPOCK2 SPOCK3 SPON1 SPSB1 SPSB4 SPTBN2 SPTBN4 SRD5A2 SRMS SSBP2
SSTR1 SSTR4 SSTR5 ST3GAL1 ST3GAL5 ST3GAL6 ST6GAL1 ST6GAL2 ST6GALNAC5 ST8SIA1 ST8SIA2 ST8SIA3 ST8SIA4 ST8SIA5 ST8SIA6 STAC STAC2 STARD13 STAT5A STBD1 STC2 STEAP3 STK26 STK32B STK32C
STK39 STRA6 STRIP2 STUM STX4 STXBP5 STXBP6 SUSD3 SUSD4 SVEP1 SYCP1 SYCP2 SYN2 SYNM SYPL2 SYT10 SYT12 SYT13 SYT16 SYT2 SYT6 SYT7 TAC1 TACO1 TACR1
TACR3 TACSTD2 TADA1 TAF9B TAL1 TANC2 TAP1 TBC1D1 TBC1D4 TBR1 TBX1 TBX15 TBX18 TBX2 TBX20 TBX21 TBX22 TBX3 TBX4 TBX5 TBXT TCERG1L TCF21 TDRD6 TDRKH
TEKT2 TEKT4 TENM4 TESC TEX11 TEX12 TF TFAP2A TFAP2B TFAP2C TFAP2D TFAP2E TFPI2 TGFA TGFB2 TGFBI TGFBR2 TGFBR3 THBD THBS4 THPO THSD7B THY1 TIFA TIGD5
TIMP3 TLL1 TLL2 TLNRD1 TLX1 TLX2 TLX3 TM6SF1 TMCC2 TMCC3 TMCO6 TMED8 TMEFF2 TMEM108 TMEM114 TMEM117 TMEM121B TMEM267 TOP6BL

Set: ChIP_EZH2_18974828
Study: PMID:18974828
